Organism: Rattus norvegicus
Source: Gene Ontology annotations
Aspect: molecular function
Evidence codes: IEA electronic annotation; ISO sequence orthology

Genes annotated directly (2):
- LOC120096423 (U4atac minor spliceosomal RNA): enables, IEA
- Sart3 (spliceosome associated factor 3, U4/U6 recycling protein): enables, IEA; ISO

GO term: U6atac snRNA binding
Binding to a U6atac small nuclear RNA (U6atac snRNA).
Identifier: GO:0030624
Parent terms: is a snRNA binding
